# DICYCLOHEXYLCARBODIIMIDE

Organism: Homo sapiens
Source: DGIdb

Targets (4):
- AR (androgen receptor): DTC
- CXCL8 (C-X-C motif chemokine ligand 8): DTC
- NFE2L2 (NFE2 like bZIP transcription factor 2): DTC
- RORC (RAR related orphan receptor C): DTC
